# hypogonadotropic hypogonadism 21 with or without anosmia

Organism: Homo sapiens
Source: Alliance of Genome Resources disease annotations
Evidence codes: IAGP association of genotype and phenotype

A hypogonadotropic hypogonadism that has material basis in heterozygous mutation in the FLRT3 gene on 20p11, sometimes in association with mutations in other genes.

Associated genes (1):
- FLRT3 (fibronectin leucine rich transmembrane protein 3): implicated, IAGP

Identifier: DOID:0090093
Synonyms: HH21
Parent terms: is a autosomal dominant disease; is a hypogonadotropic hypogonadism; is a Olfaction Disorders
